Organism: Homo sapiens
Source: DGIdb

Targets (8):
- ADRA1A (adrenoceptor alpha 1A): inhibitor; ChEMBL
- ADRA1B (adrenoceptor alpha 1B): inhibitor; ChEMBL
- ADRA1D (adrenoceptor alpha 1D): inhibitor; ChEMBL
- ADRA2A (adrenoceptor alpha 2A): inhibitor; ChEMBL
- ADRA2B (adrenoceptor alpha 2B): inhibitor; ChEMBL
- ADRA2C (adrenoceptor alpha 2C): inhibitor; ChEMBL
- CACNA1C (calcium voltage-gated channel subunit alpha1 C): TTD
- SLC18A2 (solute carrier family 18 member A2): TEND, TTD, TdgClinicalTrial

Compound: RAUWOLFIA SERPENTINA (USP)
